Organism: Caenorhabditis elegans
Source: WormEnrichr library Anatomic Associations WormBase 2018
Set type: genes associated with an anatomical structure

Genes (10):
smp-1, tbx-9, nhr-79, F22B7.9, pha-4, tbx-8, F53H8.3, rsks-1, elt-2, unc-32

Gene set: Ear(WBbt:0006370)
